GO term: lateral plasma membrane
Species: Caenorhabditis elegans
Database: Gene Ontology annotations
Description: The portion of the plasma membrane at the lateral side of the cell. In epithelial cells, lateral plasma membranes are on the sides of cells which lie at the interface of adjacent cells.
Identifier: GO:0016328
Parent terms: is a cellular anatomical structure; part of plasma membrane
Aspect: cellular component
Evidence codes: IBA biological aspect of ancestor; IDA direct assay; IEA electronic annotation

Genes annotated directly (11):
- tbcd-1 (Tubulin-specific chaperone D): is active in, IBA
- glp-1 (glp-1/Notch intracellular domain): located in, IDA PMID:7607080
- unc-70 (Spectrin beta chain): located in, IDA PMID:10811831
- pat-3 (Integrin beta pat-3): located in, IDA PMID:28135265; IEA
- slc-30A5 (Proton-coupled zinc antiporter SLC30A5): located in, IEA
- tln-1 (FERM domain-containing protein;I/LWEQ domain-containing protein;Talin central domain-containing protein): located in, IDA PMID:28135265
- spc-1 (Spectrin alpha chain): located in, IEA
- dlg-1 (Disks large homolog 1): located in, IEA
- lnkn-1 (Protein linkin): located in, IDA PMID:25437307; IEA
- unc-44 (AO66 ankyrin;Ankyrin-2;Trans-sialidase;UNC-44;ZU5 domain-containing protein): located in, IDA PMID:10811831
- let-23 (Receptor tyrosine-protein kinase let-23;receptor protein-tyrosine kinase): located in, IDA PMID:8612272
